Compound: CDK2 INHIBITOR IV
Species: Homo sapiens
Database: DGIdb

Targets (8):
- CDK4 (cyclin dependent kinase 4): inhibitor; GuideToPharmacology
- CDK5 (cyclin dependent kinase 5): inhibitor; GuideToPharmacology
- AURKA (aurora kinase A): inhibitor; GuideToPharmacology
- AURKB (aurora kinase B): inhibitor; GuideToPharmacology
- CDK7 (cyclin dependent kinase 7): inhibitor; GuideToPharmacology
- CDK2 (cyclin dependent kinase 2): inhibitor; GuideToPharmacology
- EIF2AK2 (eukaryotic translation initiation factor 2 alpha kinase 2): inhibitor; GuideToPharmacology
- CDK1 (cyclin dependent kinase 1): inhibitor; GuideToPharmacology
